Organism: Danio rerio
Source: ZFIN single-gene phenotypes, by affected structure or process
Aspect: biological process

Genes whose perturbation gives this phenotype (1):
- nanos2 (nanos homolog 2): (disrupted) nanos2<zf3087/zf3087> ZDB-PUB-190214-9; (disrupted) nanos2<zf3088/zf3088> ZDB-PUB-190214-9

Further genes annotated to more specific terms (2):
adad1, nanos3

Phenotype: germ-line stem cell population maintenance
Any process by which an organism or tissue maintains a population of germ-line stem cells.
Identifier: GO:0030718
Parent terms: is a stem cell population maintenance
Child terms with annotated genes: male germ-line stem cell population maintenance (1); female germ-line stem cell population maintenance (1)
